naphazoline
Homo sapiens, DSigDB

Evidence: PubChem bioassay activity

Targets (1):
- CYP2D6 (cytochrome P450 family 2 subfamily D member 6 (gene/pseudogene)): Potency 7.9433 uM
